Organism: Homo sapiens
Source: Human Protein Atlas

Genes (578):
AASS, ACAD10, ACAD11, ACAD8, ACAD9, ACADL, ACADM, ACADS, ACADSB, ACADVL, ACOX1, ACOX2, ACOX3, ACOXL, ADH1A, ADH1B, ADH1C, ADH4, ADH5, ADH6, ADH7, ADHFE1, ADI1, ADO, AGMO,
AIFM1, AIFM2, AIFM3, AKR1A1, AKR1B1, AKR1B10, AKR1B15, AKR1C1, AKR1C2, AKR1C3, AKR1C4, AKR1C8, AKR1D1, AKR1E2, AKR7A2, AKR7A3, ALDH18A1, ALDH1A1, ALDH1A2, ALDH1A3, ALDH1B1, ALDH1L1, ALDH1L2, ALDH2, ALDH3A1,
ALDH3A2, ALDH3B1, ALDH3B2, ALDH4A1, ALDH5A1, ALDH6A1, ALDH7A1, ALDH8A1, ALDH9A1, ALKBH1, ALKBH2, ALKBH3, ALKBH4, ALKBH5, ALKBH6, ALKBH7, ALOX12, ALOX12B, ALOX15, ALOX15B, ALOX5, ALOXE3, AMBP, AOC1, AOC2,
AOC3, AOX1, ASPH, ASPHD1, ASPHD2, BBOX1, BCKDHA, BCKDHB, BCO1, BCO2, BDH1, BDH2, BLVRA, BLVRB, CAT, CBR1, CBR3, CBR4, CDO1, CH25H, CHCHD4, CHDH, CLIC1, CLIC2, CLIC3,
CLIC4, CLIC5, CLIC6, COQ6, COQ7, COX15, COX6A1, COX6A2, COX7A1, COX7A2, CP, CPOX, CRYL1, CRYM, CRYZ, CRYZL1, CTBP1, CTBP2, CYB561A3, CYB5R1, CYB5R2, CYB5R3, CYB5R4, CYB5R5, CYBA,
CYBB, CYBRD1, CYGB, CYP11A1, CYP11B1, CYP11B2, CYP17A1, CYP19A1, CYP1A1, CYP1A2, CYP1B1, CYP20A1, CYP21A2, CYP24A1, CYP26A1, CYP26B1, CYP26C1, CYP27A1, CYP27B1, CYP27C1, CYP2A13, CYP2A6, CYP2A7, CYP2B6, CYP2C18,
CYP2C19, CYP2C8, CYP2C9, CYP2D6, CYP2E1, CYP2F1, CYP2J2, CYP2R1, CYP2S1, CYP2U1, CYP2W1, CYP39A1, CYP3A4, CYP3A43, CYP3A5, CYP3A7, CYP46A1, CYP4A11, CYP4A22, CYP4B1, CYP4F11, CYP4F12, CYP4F2, CYP4F22, CYP4F3,
CYP4F8, CYP4V2, CYP4X1, CYP4Z1, CYP51A1, CYP7A1, CYP7B1, CYP8B1, D2HGDH, DAO, DBH, DCXR, DDO, DECR1, DECR2, DEGS1, DEGS2, DHCR24, DHCR7, DHDH, DHFR, DHFR2, DHODH, DHRS1, DHRS11,
DHRS12, DHRS13, DHRS2, DHRS3, DHRS4, DHRS4L2, DHRS7, DHRS7B, DHRS7C, DHRS9, DHRSX, DHTKD1, DIO1, DIO2, DIO3, DLD, DMGDH, DNAJC10, DOHH, DPYD, DUOX1, DUOX2, DUS1L, DUS2, DUS3L,
DUS4L, EGLN1, EGLN2, EGLN3, EHHADH, ENOX1, ENOX2, EPX, ERO1A, ERO1B, ETFDH, ETHE1, FA2H, FADS1, FADS2, FADS3, FAR1, FAR2, FASN, FDXR, FMO1, FMO2, FMO3, FMO4, FMO5,
FOXRED1, FOXRED2, FRRS1, FTH1, FTMT, FTO, FXN, G6PD, GAPDH, GAPDHS, GCDH, GFER, GFOD2, GFUS, GLDC, GLUD1, GLUD2, GMPR, GMPR2, GPD1, GPD1L, GPD2, GPX1, GPX2, GPX3,
GPX4, GPX5, GPX6, GPX7, GPX8, GRHPR, GSR, GSTA1, GSTO1, GSTO2, H6PD, HAAO, HADH, HADHA, HAO1, HAO2, HEPH, HEPHL1, HGD, HIBADH, HIF1AN, HMGCR, HMOX1, HMOX2, HPD,
HPDL, HPGD, HR, HSD11B1, HSD11B1L, HSD11B2, HSD17B1, HSD17B10, HSD17B11, HSD17B12, HSD17B13, HSD17B14, HSD17B2, HSD17B3, HSD17B4, HSD17B6, HSD17B7, HSD17B8, HSD3B1, HSD3B2, HSD3B7, HSDL2, IDH1, IDH2, IDH3A,
IDO1, IDO2, IFI30, IL4I1, IMPDH1, IMPDH2, IVD, IYD, JMJD1C, JMJD4, JMJD6, JMJD7, KCNAB1, KCNAB2, KCNAB3, KDM1A, KDM1B, KDM2A, KDM2B, KDM3A, KDM3B, KDM4A, KDM4B, KDM4C, KDM4D,
KDM4E, KDM5A, KDM5B, KDM5C, KDM5D, KDM6A, KDM6B, KDM7A, KDM8, KDSR, KIAA1191, KMO, L2HGDH, LBR, LDHA, LDHAL6A, LDHAL6B, LDHB, LDHC, LDHD, LOX, LOXL1, LOXL2, LOXL3, LOXL4,
LPO, MAOA, MAOB, MB, MDH1, MDH1B, MDH2, ME1, ME2, ME3, MECR, MGST2, MGST3, MICAL1, MICAL2, MICAL3, MIOX, MMACHC, MOXD1, MPO, MSMO1, MSRA, MSRB1, MSRB2, MSRB3,
MTARC1, MTARC2, MTHFD1, MTHFD2, MTHFD2L, MTHFR, MTRR, NDOR1, NDUFAF5, NDUFS1, NDUFS2, NDUFS3, NDUFS7, NDUFS8, NDUFV1, NDUFV2, NGB, NOS1, NOS2, NOS3, NOX1, NOX3, NOX4, NOX5, NOXRED1,
NQO1, NQO2, NSDHL, NXN, OGDH, OGDHL, OGFOD1, OGFOD2, OGFOD3, OSGIN1, OSGIN2, OXNAD1, P3H1, P3H2, P3H3, P4HA1, P4HA2, P4HA3, P4HTM, PAH, PAM, PAOX, PCYOX1, PCYOX1L, PDHA1,
PDHA2, PDHB, PECR, PEDS1, PGD, PHF2, PHF8, PHGDH, PHYH, PHYHD1, PIPOX, PIR, PLOD1, PLOD2, PLOD3, PNPO, POR, PPOX, PRDX1, PRDX2, PRDX3, PRDX4, PRDX5, PRDX6, PRODH,
PRODH2, PRXL2B, PTGES, PTGR1, PTGR2, PTGR3, PTGS1, PTGS2, PXDN, PXDNL, PYCR1, PYCR2, PYCR3, PYROXD1, PYROXD2, QDPR, QSOX1, QSOX2, RDH10, RDH11, RDH12, RDH13, RDH14, RDH16, RDH5,
RDH8, RETSAT, RIOX1, RIOX2, RNLS, RRM1, RRM2, RRM2B, RSBN1, RSBN1L, RTN4IP1, SARDH, SC5D, SCCPDH, SCD, SCD5, SDHA, SDHB, SDR16C5, SDR39U1, SDR42E1, SDR42E2, SDR9C7, SELENBP1, SELENON,
SELENOT, SESN1, SESN2, SESN3, SLC27A5, SMOX, SOD1, SOD2, SOD3, SORD, SPESP1-NOX5, SPR, SQLE, SQOR, SRD5A1, SRD5A2, SRD5A3, SRXN1, STEAP2, STEAP3, STEAP4, SUMF1, SUOX, TBXAS1, TDO2,
TECR, TECRL, TET1, TET2, TET3, TH, TM7SF2, TMLHE, TP53I3, TPH1, TPH2, TPO, TXNDC12, TXNDC5, TXNRD1, TXNRD2, TXNRD3, TYR, TYRP1, TYW5, UGDH, UTY, VAT1, VAT1L, VKORC1,
VKORC1L1, WWOX, XDH

Gene class: Oxidoreductase
